DisGeNET
Organism: Homo sapiens
Source: Enrichr
Each entry lists genes associated with a disease.

Cerebellar vermis atrophy: DAB1, QARS, CACNA1A, XRCC4, SACS, SYN3, PEX16
Cerebral Atherosclerosis: IL1A, CRP, PON1, GSTO1, MTHFR, APOE
Cerebral Autosomal Recessive Arteriopathy with Subcortical Infarcts and Leukoencephalopathy: COL4A1, FN1, HTRA1, LTBP1, SMG8
Cerebral Hypoxia-Ischemia: IRAK1, IRAK4, NOS2, HIF1A, VEGFA
Cerebral Thrombosis: PLIN1, SERPINC1, VWF, APLP2, APOE, F2, PLAT, F5
Cerebral artery atherosclerosis: ABCG8, PCSK9, LDLRAP1, ABCG5, LDLR, APOB
Cerebral cortex myoclonus: MECP2, CASR, GNA11, NEU1, ACMSD, PGM3, ADRA2B
Cerebral dysmyelination: PSAP, HSD17B4, PLP1, PHGDH, SOX10, ADGRG1, MCOLN1
Cerebral hypoplasia: BUB1B, KIF14, TCF4, SEPSECS, MKS1
Cerebral ventriculomegaly: CCDC88C, THAS, SIN3A, HYDIN, IFT122, CRPPA
Cerebrooculofacioskeletal Syndrome 1: ERCC1, PGBD3, ERCC5, CSH2, ERCC2, CSH1, ERCC3, ERCC6
Cerebrovascular Occlusion: EDN1, KCNK10, PLAU, GFAP, ASCL1
Ceroid Lipofuscinosis, Neuronal, Parry Type: PRPF6, CLN3, ATP13A2, DNAJC5, TPP1, CLN6
Ceruloplasmin deficiency: BDNF, FXN, HAMP, SLC40A1, ATP7B, CP
Cervical Squamous Cell Carcinoma In Situ: SULT1A1, MMP1, MMP2, ST8SIA4, PDXP
Cervical lymphadenitis: IL1B, MEFV, NLRP3, CARD8, TNF
Cervical myelopathy: COL2A1, EXT2, ARSB, GALNS, GLB1, EXT1
Cessation of head growth: EIF2B5, EIF2B4, EIF2B3, EIF2B2, EIF2B1
Chagas' disease without mention of organ involvement: CCL5, IFNG, VIM, CCL3, CCL2
Chandler syndrome: ZEB1, COL4A3, SLC4A11, COL8A2, CDK13, OVOL2
Charcot-Marie-Tooth disease type 4: MTMR2, MAG, SH3TC2, GDAP1, MTM1
Charcot-Marie-Tooth disease, Type 1C: TSG101, RNMT, NEDD4, NEFL, LITAF, TNF
Charcot-Marie-Tooth disease, X-linked, 1: GJB1, DMPK, RNMT, MPZ, PGK1, PMP22, SOX10
Chemical Burns: IL1A, IL1B, IL6, IL1R1, ALOX12, FGFR2
Cherry red spot of the macula: CTSA, GLB1, HEXA, GM2A, NEU1, HEXB, SMPD1, ASAH1
Chiari malformation type II: CXCL8, IRF3, ERF, FUZ, F3, SELE
Chiari-Frommel Syndrome: ABCC3, TH, SRD5A2, HSD3B1, HSD3B2, PRL, SRD5A1
Chilblain lupus 1: EXO1, GZMA, TREX1, STING1, SAMHD1
Childhood Acute Promyelocytic Leukemia with PML-RARA: FLT3, KIT, AIDA, BAK1, LAP, PRAM1
Childhood Chronic Myelogenous Leukemia, BCR-ABL1 Positive: CNTNAP1, MAPK8, HMGB1, MAPK1, ABL1, EPHB2
Childhood Ganglioglioma: PDIK1L, MAPK1, BRAF, EPHB2, MIR217
Childhood Hepatocellular Carcinoma: HULC, SLC67A1, CTNNB1, MET, F2
Childhood Hodgkin Lymphoma: VDR, GYPA, IFNG, TNFAIP3, ATM, NME1
Childhood Malignant Liver Neoplasm: PSMD10, IGFBP3, NR1H4, TACR1, TP53
Childhood Malignant Peripheral Nerve Sheath Tumor: BAP1, CRABP2, BIRC5, NF1, HIF1A
Childhood Oligodendroglioma: IDH1, GDNF, HEY1, IDH2, DTX1, FGFR1, GFOD3P, HES1
Childhood Onset Dystonias: ALDH5A1, GLRA1, GNAL, TOR1A, KMT2B, GCH1, PRKRA, THAP1
Childhood Renal Cell Carcinoma: MIR411, IL6, TFE3, ASPSCR1, RETN, TSC2, PLIN2, TSC1
Childhood atopic dermatitis: FLG, PHF11, TPI1, ARHGEF5, STAT6, TIMELESS, HAVCR1
Childhood nephrotic syndrome: MIR19B1, IL4, ABCB1, MIR30A, IL13, IGHE, IL12B, CD14
